# RASA1-related capillary malformation-arteriovenous malformation

Organism: Homo sapiens
Source: Orphanet rare diseases and associated genes

A rare capillary malformation-arteriovenous malformation characterized by single or multiple cutaneous lesions ranging from round to oval shape with pinkish to purplish-red or reddish-brown macules, randomly distributed over the body. Perilesional pale halo are usually detected on the skin. These lesions may occur with or without arteriovenous malformations/arteriovenous fistulas involving muscle, bone, spine and brain. Parkes Weber syndrome with segmental distribution may also be present. Most patients are asymptomatic except for the capillary malformations, the family history is often positive for capillary malformations.

Associated genes (1):
- RASA1 (RAS p21 protein activator 1): disease-causing germline mutation(s), PMID:14639529 PMID:21348050

Identifier: ORPHA:693907
Parent terms: is a Capillary malformation-arteriovenous malformation
